RNA polymerase II cis-regulatory region sequence-specific DNA binding
Macaca mulatta, Gene Ontology annotations

Binding to a specific upstream regulatory DNA sequence (transcription factor recognition sequence or binding site) located in cis relative to the transcription start site (i.e., on the same strand of DNA) of a gene transcribed by RNA polymerase II.

Identifier: GO:0000978
Parent terms: is a RNA polymerase II transcription regulatory region sequence-specific DNA binding; is a cis-regulatory region sequence-specific DNA binding
Child terms with annotated genes: serum response element binding (1); sterol response element binding (3); estrogen response element binding (14); cAMP response element binding (11); retinoic acid-responsive element binding (5); vitamin D response element binding (3); E-box binding (50); N-box binding (1)
Aspect: molecular function
Evidence codes: IBA biological aspect of ancestor; IEA electronic annotation; ISS sequence or structural similarity

Genes annotated directly (14):
- ATF4 (activating transcription factor 4): contributes to, IEA
- ATF6B (activating transcription factor 6 beta): enables, IBA | contributes to, IEA
- CEBPB (CCAAT enhancer binding protein beta): enables, IBA | contributes to, IEA
- HOXB1 (homeobox B1): enables, IBA; IEA | contributes to, IEA
- NFYA (nuclear transcription factor Y subunit alpha): contributes to, IEA | enables, IEA
- NFYB (nuclear transcription factor Y subunit beta): contributes to, IEA
- NFYC (nuclear transcription factor Y subunit gamma): contributes to, IEA; IBA | enables, IEA
- NKX3-1 (NK3 homeobox 1): enables, IBA; IEA; ISS
- NRF1 (nuclear respiratory factor 1): enables, IEA; IBA; ISS
- SNAPC3 (small nuclear RNA activating complex polypeptide 3): contributes to, IBA
- SNAPC4 (small nuclear RNA activating complex polypeptide 4): contributes to, IBA
- SOX9 (SRY-box transcription factor 9): enables, IBA; IEA; ISS
- TCF15 (transcription factor 15): contributes to, IEA
- TP53 (tumor protein p53): enables, IBA; IEA; ISS

Genes annotated directly: enables, IBA (554):
VAX2, LOC100423287, ZBTB39, ZNF75D, NKX1-1, LOC106992362, ZEB1, NANOG, ZNF665, A0A5F8AIY3, ZBTB35, PRDM16, HOXC5, ZNF215, HES7, ONECUT3, KLF11, HSF5, A0A5F8AUA3, ZNF662, SOX3, ZNF391, ZNF260, MEF2D, LOC695478,
DACH2, ZNF17, E4F1, NKX1-2, CPHXL, A0A5F7ZCU8, SNAI2, LOC713783, ZNF577, ZNF671, EMX2, DMTF1, ZNF710, ZNF32, RFX6, ZNF184, LOC701129, HOXD1, SCRT2, RFX8, NR1I3, IRF6, IRX2, ZNF607, ZNF584,
ZNF540, FOXE1, ZNF444, ZNF510, DLX6, SP5, DMRTB1, ZBTB37, IKZF5, HES6, THRB, ZBTB41, HES5, OVOL3, ZNF513, CARF, ZNF546, IRX4, ZNF280A, SP8, ZNF354B, ZKSCAN4, NACC1, NR2F2, HES4,
NKX6-1, ZNF614, ZBTB8A, ZNF362, F7H856, RFX3, FOXL2, LOC701034, ZNF467, PROP1, LOC106995433, STAT2, SKOR2, ZNF613, KLF2, SP9, ZNF333, HOXA3, FOXD2, PRRX2, RFX7, ZNF275, ZNF350, ZNF526, MZF1,
LOC694533, MYNN, PPARG, ZNF30, NR4A1, ZNF12, ZFP3, ZNF341, ZNF70, LOC720251, ZSCAN1, KLF9, GSC2, ZNF182, MBTPS2, ZNF3, ZNF792, ZNF790, ZNF337, ZSCAN26, ZNF24, GLIS3, A0A5F8AIU9, ZNF680, ZNF296,
SLC2A4RG, MYF5, NFIX, A0A5F8ARM9, ZNF527, SP7, LOC114669762, LRRFIP1, ZNF852, ZNF16, A0A1D5QN46, ZNF7, ZNF774, A0A1D5R2E2, ZNF460, NFATC1, ZNF782, ZSCAN29, TFEC, ZSCAN9, FOXK1, GMEB2, ZBTB11, ZNF789, ZNF699,
ZNF595, WIZ, ZNF704, HOXC6, DLX1, ZSCAN12, ZNF691, LOC713120, PAX9, BMAL1, ZNF160, RFX2, MEF2C, ZNF446, ZNF37A, ZSCAN20, RBAK, ZSCAN16, POU3F1, ZNF146, FOXB2, EBF3, ZNF497, TEF, A0A5F7ZBN3,
FOXI3, DMRTA1, SNAI1, POU5F1, F7GBT6, ZNF286A, MECOM, ZNF415, ZNF366, KRABD4, HOXB4, SKOR1, ZBTB20, ZNF853, ZNF678, LOC713879, ZNF236, ZNF772, HNF1B, DMRT1, ZNF212, ZNF572, GLIS2, LOC713528, SP4,
HOXA4, ZNF711, ZNF174, NKX2-4, FOXD3, ZNF569, RFX1, ZNF8, ZIC4, ZBTB24, ZNF250, ZNF132, LOC720236, ZFP82, A0A5F8AFF0, ZSCAN31, ZNF713, ZFHX4, IKZF3, POU6F2, POU3F4, ZBTB9, KLF17, TGIF2LX, LOC106995568,
HEY2, ZNF195, LOC695938, NOTO, ZNF594, ZSCAN4, LOC106993074, ZNF784, ZIC1, HOXB2, ZNF280D, DPRX, FOXO6, ZNF221, ZNF287, ZNF280B, ZNF629, ZNF883, ZIM3, ZNF530, ZNF487, LOC106995434, TEAD3, ZNF322, ZNF623,
F6VZR6, ZBTB49, PAX2, F7HNX0, HOXB9, FOXO4, LOC709314, ZNF426, A0A5F8A5A0, GLIS1, ZIC2, A0A5F8AK28, VAX1, NOBOX, ZNF394, ZNF354A, KLF3, THRA, ZNF471, TCF7L1, ZNF283, GCM2, MKX, IKZF2, RUNX3,
BHLHE40, MYCL, HIC2, ZNF707, ZNF345, LOC693860, LOC106994818, ZNF571, ZNF551, ZNF2, POU1F1, GFI1B, ZNF501, ZNF358, ZFP42, REPIN1, CREB3L4, RFX5, ZNF549, HIVEP2, MAFF, TGIF2, ZFP1, ZFP14, ZNF79,
ZNF420, ZNF514, LOC720244, ZFP92, ZNF793, ZNF837, MAF, MSGN1, BCL6B, MESP2, FOXF2, LOC721747, ZBTB26, ZSCAN5A, LOC704549, ZNF564, ZBTB25, ZNF331, PBX4, ANHX, ZNF490, ZNF300, DMRTA2, ZNF121, HSFX3,
ZNF205, EVX1, ZBTB43, ZNF81, SMAD9, ZNF581, ZBTB45, MLX, ZNF646, ZNF689, MYT1, ZNF23, NPAS2, ZBTB4, ZNF677, CREM, HOXA11, LOC100425712, F7HFM6, TCF7, NHLH1, ZNF329, ZNF248, HOXD11, HOXC10,
ZNF18, ZNF397, RARB, ZNF648, NKX2-2, ZNF821, LOC100430953, DMRT2, MEIS3, LOC100429508, TP63, MXI1, ZNF502, HOXB6, IRX5, BSX, MYF6, HLF, ZNF76, ZNF773, LOC693803, LYL1, ZNF770, PAX7, LOC700600,
ZBTB22, ZNF382, PBX2, HOXD3, GLI4, ZNF568, USF2, LOC100426567, LOC711376, ZNF263, ZNF136, ZIC5, RUNX2, MNT, ZNF367, ZNF652, ZSCAN22, LOC711652, FOXE3, UTY, ZBTB6, ZNF775, ZBTB12, ZSCAN18, NR1I2,
SOX13, OVOL2, ZNF304, KDM6B, F6SH32, ZNF165, LOC100424371, ZNF408, ZNF573, GFI1, DLX2, HIVEP3, FOXB1, IRX1, MLXIP, PPARD, ZKSCAN2, ATF1, ZNF181, A0A5F8APR5, F6YI58, STAT4, A0A5F8AA05, LOC708683, LOC100429607,
ZNF829, ZSCAN25, MAFK, ZFAT, MYT1L, HOXC9, SP6, ZNF449, ZFP28, NR5A2, FOXO1, ZSCAN30, ZSCAN32, EMX1, VENTX, KLF14, CEBPD, SRY, ZNF114, ZBTB7C, ZNF565, ZBTB33, ZNF211, HES2, EN2,
ZNF664, SOX17, PITX2, ZNF256, LOC100427466, LOC720024, LOC702793, ZNF33B, HEY1, ZBTB38, ZNF470, EVX2, ZNF154, ZNF567, LEUTX, PLAGL1, ZNF213, A0A5F8AHK3, ZNF697, ZNF274, PROX2, ZNF140, JDP2, GRHL2, ZNF276,
A0A5F8AUF4, DBP, ZNF740, FOXJ3, INSM2, FOXA3, HOXD9, A0A5F7ZGY6, ZNF74, MXD4, VDR, IRF5, IRX6, ZNF189, LOC698907, ZKSCAN8, ZNF135, ZNF280C, ZNF524, TAL1, CREB3L3, ZNF354C, ZNF311, ZNF641, ZNF672,
PITX3, NKX2-3, IRF2, SCRT1, ZIK1, FOXA2, HDX, ZKSCAN7, ZNF655, HOXA1, ZBTB34, LOC697042, IKZF4, HOXD10, LOC717304, ZNF552, SOX6, LOC720058, FOXI2, SATB1, SKI, ZNF682, ZKSCAN5, ZNF516, BATF2,
ZNF34, ZNF496, PAX3, LOC698459, EGR4, ZNF543, ZNF500, RARG, ZNF583, HOXA6, ZKSCAN1, LOC100425088, EGR3, USF1, ZNF483, HBP1, MXD3, PKNOX2, ZNF22, ZSCAN23, LOC106994856, AURKC, POU6F1, LOC719951, HOXC13,
ZNF441, ZFHX2, ZNF416, HES3

Genes annotated directly: enables, IBA; IEA (263):
ARNT, ARNT2, ATF3, ATF6, BACH1, BATF, BATF3, BCL11A, BCL11B, BHLHE41, BMAL2, CC2D1B, CEBPE, CEBPG, CIART, CREB3, CRX, CTCF, CTCFL, DACH1, DLX3, DLX4, DLX5, E2F1, E2F2,
E2F3, E2F5, E2F7, EBF1, EBF2, EN1, EOMES, FEZF1, FOS, FOSB, FOSL1, FOSL2, FOXA1, FOXC1, FOXC2, FOXD1, FOXF1, FOXI1, FOXJ1, FOXJ2, FOXK2, FOXO3, FOXQ1, FOXS1, GATA1,
GATA2, GATA3, GATA4, GATA5, GATA6, GCM1, GLI1, GLI2, GLI3, GMEB1, GRHL1, GSC, GSX1, GZF1, HELT, HESX1, HEYL, HHEX, HINFP, HIVEP1, HNF1A, HNF4A, HNF4G, HOXA10, HOXA13,
HOXA2, HOXA5, HOXA7, HOXA9, HOXB5, HOXB7, HOXC11, HOXC4, HOXD13, INSM1, IRF1, IRF3, IRF4, IRF7, IRF9, IRX3, JUN, JUNB, JUND, KCNIP3, KDM6A, KLF1, KLF10, KLF12, KLF13,
KLF15, KLF16, KLF7, KLF8, LEF1, LOC714689, MAFA, MAFB, MAFG, MEF2A, MEIS1, MEIS2, MEOX1, MEOX2, MESP1, MGA, MITF, MIXL1, MLXIPL, MTF1, MXD1, MYB, MYBL1, MYBL2, MYCN,
MYOD1, MYOG, MYPOP, NACC2, NFATC2, NFATC3, NFE2, NFE2L1, NFE2L3, NFIB, NFIC, NFKB1, NHLH2, NKX2-5, NKX2-6, NKX2-8, NKX3-2, NKX6-2, NKX6-3, NR1D1, NR1H2, NR1H3, NR1H4, NR2C1, NR2E3,
NR2F1, NR2F6, NR4A2, NR4A3, NR5A1, NRL, ONECUT1, ONECUT2, OTX1, OTX2, OVOL1, PATZ1, PAX1, PAX4, PAX8, PBX1, PBX3, PDX1, PITX1, PLAG1, POU2F1, POU2F2, POU2F3, POU3F2, POU4F1,
POU4F2, PPARA, PRDM1, PROX1, PRRX1, RARA, RAX, RAX2, RBPJL, RELB, RORA, RORB, RORC, RREB1, RUNX1, SATB2, SIX1, SIX2, SIX4, SIX5, SIX6, SMAD1, SMAD2, SMAD3, SMAD4,
SMAD5, SNAI3, SOX10, SOX11, SOX15, SOX18, SOX21, SOX4, SOX8, SP3, ST18, STAT1, STAT3, STAT5A, STAT5B, TBX1, TBX10, TBX18, TBX19, TBX2, TBX20, TBX22, TBX4, TBX5, TBX6,
TBXT, TCF12, TCF3, TCF7L2, TCFL5, TEAD1, TEAD2, TFAP4, TFE3, TGIF1, THAP1, THAP11, UBP1, WT1, YY1, ZBTB14, ZBTB16, ZBTB17, ZBTB2, ZBTB7A, ZBTB7B, ZEB2, ZFX, ZGPAT, ZIC3,
ZKSCAN3, ZNF143, ZNF148, ZNF202, ZNF217, ZNF219, ZNF239, ZNF281, ZNF395, ZNF639, ZNF692, ZNF750, ZSCAN21

Genes annotated directly: enables, IEA (118):
- MSC (musculin)
- TLX1 (T cell leukemia homeobox 1)
- DHX9 (DExH-box helicase 9)
- ERG (ETS transcription factor ERG)
- RAD23B (RAD23 homolog B, nucleotide excision repair protein)
- TET1 (tet methylcytosine dioxygenase 1)
- MAX (MYC associated factor X)
- HNRNPU (heterogeneous nuclear ribonucleoprotein U)
- ZNF668 (zinc finger protein 668)
- CUX2 (cut like homeobox 2)
- NFKB2 (nuclear factor kappa B subunit 2)
- CDX1 (caudal type homeobox 1)
- ETS2 (ETS proto-oncogene 2, transcription factor)
- ZBED1 (zinc finger BED-type containing 1)
- ASCL1 (achaete-scute family bHLH transcription factor 1)
- ELF4 (E74 like ETS transcription factor 4)
- NEUROD6 (neuronal differentiation 6)
- TFAP2E (transcription factor AP-2 epsilon)
- EZH2 (enhancer of zeste 2 polycomb repressive complex 2 subunit)
- ATOH1 (atonal bHLH transcription factor 1)
- SPI1 (Spi-1 proto-oncogene)
- TARDBP (TAR DNA binding protein)
- NR3C1 (nuclear receptor subfamily 3 group C member 1)
- NEUROD1 (neuronal differentiation 1)
- HDAC6 (histone deacetylase 6)
- MED12 (mediator complex subunit 12)
- ELF3 (E74 like ETS transcription factor 3)
- ASCL5 (achaete-scute family bHLH transcription factor 5)
- RXRA (retinoid X receptor alpha)
- TOP1 (DNA topoisomerase I)
- NR6A1 (nuclear receptor subfamily 6 group A member 1)
- KDM2B (lysine demethylase 2B)
- NPAS4 (neuronal PAS domain protein 4)
- SMARCA4 (SWI/SNF related, matrix associated, actin dependent regulator of chromatin, subfamily a, member 4)
- ETV6 (ETS variant transcription factor 6)
- GTF2IRD1 (GTF2I repeat domain containing 1)
- ETV1 (ETS variant transcription factor 1)
- MAZ (MYC associated zinc finger protein)
- ESR1 (estrogen receptor 1)
- THRAP3 (thyroid hormone receptor associated protein 3)
- HDAC5 (histone deacetylase 5)
- STEEP1 (STING1 ER exit protein 1)
- CDK9 (cyclin dependent kinase 9)
- AGO1 (argonaute RISC component 1)
- ATF7 (activating transcription factor 7)
- CDX4 (caudal type homeobox 4)
- SUZ12 (SUZ12 polycomb repressive complex 2 subunit)
- FOXP1 (forkhead box P1)
- ZNF277 (zinc finger protein 277)
- CLOCK (clock circadian regulator)
- PER1 (period circadian regulator 1)
- HIF1A (hypoxia inducible factor 1 subunit alpha)
- ESR2 (estrogen receptor 2)
- SOX30 (SRY-box transcription factor 30)
- PHOX2B (paired like homeobox 2B)
- CDX2 (caudal type homeobox 2)
- ELK4 (ETS transcription factor ELK4)
- CALCOCO1 (calcium binding and coiled-coil domain 1)
- CHD7 (chromodomain helicase DNA binding protein 7)
- TFAP2C (transcription factor AP-2 gamma)
- RBL2 (RB transcriptional corepressor like 2)
- CCAR1 (cell division cycle and apoptosis regulator 1)
- SPIC (Spi-C transcription factor)
- WBP2 (WW domain binding protein 2)
- PGR (progesterone receptor)
- OGG1 (8-oxoguanine DNA glycosylase)
- SMYD3 (SET and MYND domain containing 3)
- TET3 (tet methylcytosine dioxygenase 3)
- ETS1 (ETS proto-oncogene 1, transcription factor)
- TBX15 (T-box transcription factor 15)
- ISL1 (ISL LIM homeobox 1)
- RUVBL2 (RuvB like AAA ATPase 2)
- DHX36 (DEAH-box helicase 36)
- BORCS8 (BLOC-1 related complex subunit 8)
- CREB3L2 (cAMP responsive element binding protein 3 like 2)
- PRDM5 (PR/SET domain 5)
- NXPE3 (neurexophilin and PC-esterase domain family member 3)
- REST (RE1 silencing transcription factor)
- CHD2 (chromodomain helicase DNA binding protein 2)
- NFIL3 (nuclear factor, interleukin 3 regulated)
- NR2C2 (nuclear receptor subfamily 2 group C member 2)
- FLI1 (Fli-1 proto-oncogene, ETS transcription factor)
- SUB1 (SUB1 regulator of transcription)
- ZNF335 (zinc finger protein 335)
- LOC719262
- NCOA2 (nuclear receptor coactivator 2)
- CXHXorf65 (chromosome X CXorf65 homolog)
- SIRT1 (sirtuin 1)
- ETV4 (ETS variant transcription factor 4)
- HAND1 (heart and neural crest derivatives expressed 1)
- NRIP1 (nuclear receptor interacting protein 1)
- EPAS1 (endothelial PAS domain protein 1)
- ESRRA (estrogen related receptor alpha)
- LHX2 (LIM homeobox 2)
- FEZF2 (FEZ family zinc finger 2)
- SARS1 (seryl-tRNA synthetase 1)
- MTA1 (metastasis associated 1)
- KDM1A (lysine demethylase 1A)
- ELF1 (E74 like ETS transcription factor 1)
- AR (androgen receptor)
- EHF (ETS homologous factor)
- NEUROG3 (neurogenin 3)
- GABPA (GA binding protein transcription factor subunit alpha)
- ASCL2 (achaete-scute family bHLH transcription factor 2)
- HIF3A (hypoxia inducible factor 3 subunit alpha)
- NSD1 (nuclear receptor binding SET domain protein 1)
- TFAP2B (transcription factor AP-2 beta)
- H2AZ1 (H2A.Z variant histone 1)
- ARX (aristaless related homeobox)
- ETV2 (ETS variant transcription factor 2)
- ATF2 (activating transcription factor 2)
- NR2E1 (nuclear receptor subfamily 2 group E member 1)
- YAP1 (Yes1 associated transcriptional regulator)
- CREB1 (cAMP responsive element binding protein 1)
- NLRC5 (NLR family CARD domain containing 5)
- ELK3 (ETS transcription factor ELK3)
- SRF (serum response factor)
- DNMT3A (DNA methyltransferase 3 alpha)

Genes annotated directly: enables, IEA; IBA (53):
- BACH2 (BTB domain and CNC homolog 2)
- BCL6 (BCL6 transcription repressor)
- CC2D1A (coiled-coil and C2 domain containing 1A)
- DDIT3 (DNA damage inducible transcript 3)
- E2F4 (E2F transcription factor 4)
- E2F6 (E2F transcription factor 6)
- E2F8 (E2F transcription factor 8)
- EBF4 (EBF family member 4)
- EGR1 (early growth response 1)
- EGR2 (early growth response 2)
- FOXP2 (forkhead box P2)
- FOXP3 (forkhead box P3)
- FOXP4 (forkhead box P4)
- GRHL3 (grainyhead like transcription factor 3)
- HSF1 (heat shock transcription factor 1)
- HSF2 (heat shock transcription factor 2)
- HSF4 (heat shock transcription factor 4)
- IRF8 (interferon regulatory factor 8)
- KLF4 (KLF transcription factor 4)
- KLF6 (KLF transcription factor 6)
- MYC (MYC proto-oncogene, bHLH transcription factor)
- NFAT5 (nuclear factor of activated T cells 5)
- NFATC4 (nuclear factor of activated T cells 4)
- NFE2L2 (NFE2 like bZIP transcription factor 2)
- NFIA (nuclear factor I A)
- NKX2-1 (NK2 homeobox 1)
- NR1D2 (nuclear receptor subfamily 1 group D member 2)
- PAX5 (paired box 5)
- PAX6 (paired box 6)
- PKNOX1 (PBX/knotted 1 homeobox 1)
- RBPJ (recombination signal binding protein for immunoglobulin kappa J region)
- REL (REL proto-oncogene, NF-kB subunit)
- RELA (RELA proto-oncogene, NF-kB subunit)
- RFX4 (regulatory factor X4)
- SIX3 (SIX homeobox 3)
- SKIL (SKI like proto-oncogene)
- SP1 (Sp1 transcription factor)
- SP2 (Sp2 transcription factor)
- SREBF1 (sterol regulatory element binding transcription factor 1)
- SREBF2 (sterol regulatory element binding transcription factor 2)
- STAT6 (signal transducer and activator of transcription 6)
- TBR1 (T-box brain transcription factor 1)
- TBX21 (T-box transcription factor 21)
- TBX3 (T-box transcription factor 3)
- TCF4 (transcription factor 4)
- TFCP2 (transcription factor CP2)
- TFCP2L1 (transcription factor CP2 like 1)
- TFEB (transcription factor EB)
- TP73 (tumor protein p73)
- ZFHX3 (zinc finger homeobox 3)
- ZNF410 (zinc finger protein 410)
- ZNF536 (zinc finger protein 536)
- ZNF644 (zinc finger protein 644)

Shown not to apply (3):
- PASD1 (PAS domain containing repressor 1): enables, IBA
- DMRTC2 (DMRT like family C2): enables, IBA
- DMRTC1B (DMRT like family C1B): enables, IBA

Further genes annotated to more specific terms (29):
ATOH7, ATOH8, BHLHE22, BHLHE23, CREB3L1, CREB5, CRY1, ESRRB, ESRRG, F7FBW6, FIGLA, HAND2, HDAC1, HES1, HMGA2, MYBBP1A, NEUROD2, NEUROD4, NEUROG1, NEUROG2, NR3C2, OLIG2, OLIG3, PTF1A, RXRB,
RXRG, SCX, TCF21, TRIM24
